Organism: Mus musculus
Source: TFLink, small-scale evidence

Targets (4):
- Lmx1b (LIM homeobox transcription factor 1 beta): inferred by curator [TRRUST]; PMID 29087512, 19542360
- Tph2 (tryptophan hydroxylase 2): chromatin immunoprecipitation assay, inferred by curator [GTRD, TRRUST]; PMID 29087512, 27924024, 19542360
- Fev (FEV transcription factor, ETS family member): chromatin immunoprecipitation assay, inferred by curator [GTRD, TRRUST]; PMID 29087512, 27924024, 19542360
- Gata2 (GATA binding protein 2): inferred by curator [TRRUST]; PMID 29087512, 19542360

Transcription factor: Insm1 (insulinoma-associated 1)
